Organism: Homo sapiens
Source: Rat Genome Database disease ontology annotations
Evidence codes: IAGP association of genotype and phenotype

Genes annotated directly (1):
- COG6 (component of oligomeric golgi complex 6): IAGP from OMIM; IAGP from ClinVar PMID:24033266; IAGP from ClinVar PMID:25741868; 1 more

Disease: Shaheen Syndrome
Identifier: DOID:9001463
Synonyms: SHNS
Parent terms: is a intellectual disability; is a syndrome
